Transcription factor: Mcm3 (minichromosome maintenance complex component 3)
Species: Mus musculus
Database: TFLink, small- and large-scale evidence

Targets (1):
- Il4 (interleukin 4)
